Organism: Homo sapiens
Source: Harmonizome dataset DisGeNET Gene-Disease Associations
Set type: disease
Association: gene-disease associations curated from genetic association studies
Measurement: genetic association by data aggregation from genome-wide association and other genetic association studies

Genes (9):
- AKR1B1 (aldo-keto reductase family 1 member B)
- ARC (activity regulated cytoskeleton associated protein)
- EPHA2 (EPH receptor A2)
- GSTK1 (glutathione S-transferase kappa 1)
- GSTM1 (glutathione S-transferase mu 1)
- GSTT1 (glutathione S-transferase theta 1)
- HPGDS (hematopoietic prostaglandin D synthase)
- LSS (lanosterol synthase)
- SLCO6A1 (solute carrier organic anion transporter family member 6A1)

Set: Age-Related Cortical Cataract
Link: https://www.disgenet.org/browser/0/1/0/C2880562
